aurkc
Homo sapiens, Harmonizome dataset GeneRIF Biological Term Annotations

aurora kinase C. This gene encodes a member of the Aurora subfamily of serine/threonine protein kinases. The encoded protein is a chromosomal passenger protein that forms complexes with Aurora-B and inner centromere proteins and may play a role in organizing microtubules in relation to centrosome/spindle function during mitosis. This gene is overexpressed in several cancer cell lines, suggesting an involvement in oncogenic signal transduction. Alternative splicing results in multiple transcript variants. [provided by RefSeq, Jul 2008] (NCBI Entrez Gene Database, 6795)

Set type: biological term
Association: gene-biological term associations from literature-supported statements describing functions of genes
Measurement: association by literature curation

Genes (6):
TAF7L, AURKB, OIP5, AURKA, AURKC, PIWIL2
